PIT-AND-FISSURE CARIES
Homo sapiens, Enrichr library GWAS Catalog 2025

Set type: genes mapped to variants associated with a trait
Resource: https://www.ebi.ac.uk/gwas

Genes (12):
BCOR CCDC160 CHM CNTN4 FAM110B HIVEP2 INHBA KPNA4 MPPED2 OC90 PTPRD RBFOX1
